postcranial axial cartilage
Danio rerio, Alliance of Genome Resources curated wild-type expression

Cartilage which is part of the axial skeleton.

Identifier: ZFA:0001457
Synonyms: postcranial axial cartilages
Parent terms: is a anatomical entity; is a cartilage element; part of postcranial axial skeleton
Aspect: zebrafish anatomy

Genes expressed here (4):
- col2a1a (collagen, type II, alpha 1a): (Adult, RT-PCR) PMID:19347596
- shhb (sonic hedgehog signaling molecule b): (Adult, RT-PCR) PMID:19347596
- shha (sonic hedgehog signaling molecule a): (Adult, RT-PCR) PMID:19347596
- eef1a1l1 (eukaryotic translation elongation factor 1 alpha 1, like 1): (Adult, RT-PCR) PMID:19347596
